Organism: Gallus gallus
Source: Gene Ontology annotations
Aspect: molecular function
Evidence codes: IBA biological aspect of ancestor; IEA electronic annotation; ISS sequence or structural similarity

Genes annotated directly (3):
- LIPI (lipase I): enables, IBA; IEA
- LIPH (lipase H): enables, IBA; IEA
- ABHD12 (abhydrolase domain containing 12): enables, IEA; ISS

Genes annotated directly: enables, IEA (18):
LOC771552, LOC423226, PNPLA8, LOC423229, GDPD5, LIPG, LOC771560, PLB1, PLA2G4EL2, PLA2G4EL6, LOC428870, PLA2G10, PLA2G4A, PLA2G4B, LYPLA1, PLBD1, PLA2G4F, PLBD2

Genes annotated directly: enables, IBA (6):
- ABHD8 (abhydrolase domain containing 8)
- DDHD2 (DDHD domain containing 2)
- PITPNM3 (PITPNM family member 3)
- ABHD4 (abhydrolase domain containing 4)
- DDHD1 (DDHD domain containing 1)
- SEC23IP (SEC23 interacting protein)

Further genes annotated to more specific terms (63):
A0A8V0X1S7 A0A8V0X7U0 A0A8V0Y0K6 A0A8V0YM76 A0A8V0ZHX9 A0A8V0ZLT6 A0A8V1A6N8 ABHD1 ABHD12B ABHD3 ASPG ENPP2 GDE1 GDPD2 GDPD4 GPLD1 HRASLS LIPC LOC100857609 LOC771362 LPL LYPLA2 NAPEPLD OC90 PHOSPHO1
PIBPPDD4L PLA2G10L PLA2G12A PLA2G12B PLA2G15 PLA2G2A PLA2G2E PLA2G5 PLA2G6 PLA2G7 PLCB1 PLCB2 PLCB4 PLCD1 PLCD3 PLCD4 PLCE1 PLCG1 PLCG1L PLCG2 PLCH1 PLCH2 PLCL1 PLCL2 PLCZ1
PLD1 PLD6 PNLIPRP1 PNLIPRP3 PNPLA2 PNPLA4 PNPLA6 PNPLA7 PRDX6 PROCA1 RPS6KB1 SGMS1 SMPD1

GO term: glycerophospholipase activity
Catalysis of the hydrolysis of a glycerophospholipid.
Identifier: GO:0004620
Synonyms: glycerophospholipid hydrolase activity
Parent terms: is a phospholipase activity
Child terms with annotated genes: A2-type glycerophospholipase activity (32); C-type glycerophospholipase activity (28); D-type glycerophospholipase activity (5); A1-type glycerophospholipase activity (22)
